Organism: Homo sapiens
Source: DSigDB
Evidence: PubChem bioassay activity

Targets (3):
- CYP1A2 (cytochrome P450 family 1 subfamily A member 2)
- CYP3A4 (cytochrome P450 family 3 subfamily A member 4): Potency 12.5893 uM
- PSIP1 (PC4 and SRSF1 interacting protein 1)

Compound: DCEBIO
